Organism: Homo sapiens
Source: Harmonizome dataset GO Biological Process Annotations 2025
Set type: biological process
Association: gene-biological process associations from curated gene annotations
Measurement: association by literature curation

Genes (21):
- PACSIN1 (protein kinase C and casein kinase substrate in neurons 1)
- VAMP2 (vesicle associated membrane protein 2)
- NLGN3 (neuroligin 3)
- SYNJ1 (synaptojanin 1)
- OPHN1 (oligophrenin 1)
- SYNJ2 (synaptojanin 2)
- SNCG (synuclein gamma)
- AP2B1 (adaptor related protein complex 2 subunit beta 1)
- STON1 (stonin 1)
- CANX (calnexin)
- AP2M1 (adaptor related protein complex 2 subunit mu 1)
- STON2 (stonin 2)
- SNCA (synuclein alpha)
- SNCB (synuclein beta)
- BLTP1 (bridge-like lipid transfer protein family member 1)
- FCHO2 (FCH and mu domain containing endocytic adaptor 2)
- PIP5K1C (phosphatidylinositol-4-phosphate 5-kinase type 1 gamma)
- CDK5 (cyclin dependent kinase 5)
- STX1A (syntaxin 1A)
- AMPH (amphiphysin)
- AP2S1 (adaptor related protein complex 2 subunit sigma 1)

Gene set: presynaptic endocytosis
Link: http://amigo.geneontology.org/amigo/term/GO:0140238
